# PMC7735421-13046 2020 1799 MOESM4 ESM.xlsx-down CRC Vs ANT-Unnamed 39

Organism: Homo sapiens
Source: Enrichr library Rummagene signatures
Set type: gene sets mined from supplementary tables of open-access papers
Resource: https://rummagene.com/

Labelled down (862):
VIM NAP1L1 ADGRG1 COP1 TANC1 SSH1 SPAG9 TRIM33 NSD1 SYAP1 SCFD1 MRPS25 WHRN NOMO1 AFDN ANKRD52 CYFIP1 ARID1B ST3GAL3 CCNL2 EIPR1 CTAGE9 ZMYM2 MAGI1 AKAP13
IFT27 DDX60 DYNC2I2 CSPP1 LAMTOR5 SCMH1 PIK3CD CHMP4B PPP1R1B STON2 MYO5B EDEM1 COL18A1 FIGN UBL3 LPP KMT2D MICU2 PDZRN3 KCNQ1 SETBP1 RPL28 EIF4A1 CEP350 MYH14
ABL2 ROCK1 HEBP2 ATRX NUDT14 SKIL CUTC PICALM HOXB9 INO80 OSMR CTTNBP2 BCAT1 RAB2A PDE4D ACACA CNDP2 SF3B3 APBB2 REV3L GPC6 USP10 SH3TC1 PRB1 CNOT1
VPS13C TNXA BTRC H1-5 PRKRIP1 PLCB3 VWA8 LRP5 KALRN IQGAP2 TBCK COL6A3 RGCC S100PBP USP32 SENP6 TNKS CDIN1 PANK3 ANO10 DHRS4 ARGLU1 MYH10 ERBIN MAP4
CENPI PDE3A WASHC3 TNFRSF1A DNAJB12 CAVIN1 TPD52L2 PABPC1 CCDC78 SNAPC1 ODF2L SLC45A4 STK38 MTCL1 TIMP3 TNFRSF10A IRAG2 AGO2 IFT140 GRIP1 SCAF8 ANKIB1 CDC42BPB RBM10 EPB41L2
CELSR1 ELL ATG4C HERPUD1 LCLAT1 NDUFS7 ENTREP2 AGTPBP1 DEPDC5 RELL1 CDKAL1 GGA2 PRH2 TUFT1 ZFP36L2 ASH1L NCOA2 CENPO SRCIN1 FTL ZNF182 LINGO2 YLPM1 VPS13D RBM25
EPHX2 FECH CTBP1 RNF114 CDS1 SMAGP RAB11A ST3GAL5 BAZ2A GLRB CHD9 ILKAP NUDCD3 ACADM ZNF148 SENP2 ARFGEF1 PLEC FMC1-LUC7L2 GAS6 TOM1 CARHSP1 LAMA5 ENTPD5 TRIO
TKT RYR3 IFT81 HSPG2 ARL15 NEMF CLUH TOPBP1 ACAP2 KDM6B CAMK2D WDR37 SQSTM1 SLC38A5 RAB5IF FAM156B NOL7 AEBP2 RASGEF1B RGS1 GNAQ CTDSPL ZNF512B CEMIP2 GOLGB1
COL1A2 SLK YY1AP1 BDP1 COL5A3 EEFSEC SLC17A9 PLAUR ADORA1 BRD10 SMARCD1 RFX2 CRELD2 EML1 PREPL COG5 COL1A1 WWOX SBF2 PTPN23 PUM1 SAMD4A TNS3 CYRIA TMEM165
EZH1 DYNC1LI2 JAG1 DES GFPT1 GALNT6 KMT2E ROBO1 SMARCC1 SHLD2 CENPF DDR1 SH3PXD2A IL17D CCDC61 SART3 GRIPAP1 COL4A1 NCAPH2 VHL STX8 GTF3A HERC1 HNRNPU EHMT2
TNXB BACE2 ZMYM4 ZNF503 PPP2CB KIF16B CPT1A FARP1 OSBPL10 AGK ZFHX3 ASAP1 HABP4 SPRED1 FLNA POLDIP2 HCN2 NEBL COL3A1 TNFRSF10B SYNPO COL5A1 SYNCRIP WDR41 UBE3C
TSPOAP1 TBL1XR1 GTF2IRD1 ARID4B PABPC4 CACNA1H ANKRD28 PTPRM CANX FAM199X REV1 ARHGAP42 ATP10B LARGE1 FAM171A1 ARHGEF7 FNTA RASA3 FBXL17 LYZ ESYT2 CHMP4C LIMD1 PTPN12 FAT1
ANKHD1 SAFB2 PRSS22 PFN1 NAMPT CHD3 CCDC12 SNRK DLG2 UTRN RTEL1 PIGG MAP4K5 NCOA5 RNF8 ARB2A PSMB8 NIPBL DEGS2 SKIC8 DST SRRT DDX56 MGRN1 MSI2
ANKRD40 TMOD3 FRYL RBM41 PCED1A TMLHE GLG1 NUP107 USP3 FMC1 PACSIN2 POLK RBM47 RC3H2 MAP3K11 PDX1 PTPRC TRA2A ACBD3 RHOT2 IL18BP PEX14 EZR JPH1 KLHDC10
BRIX1 RARS1 ETV6 CLASP2 FOS SYNE1 USP6 GOLGA1 PRB4 ACTB LGALS4 IKBKG MYH11 TSHZ2 ZMIZ1 FNDC3A SKA3 NAP1L4 ORMDL3 CTAGE15 BLTP3B PBK CDCA2 PLXNA3 TMEM71
TECPR2 VPS13B NAT9 RUBCNL ENTR1 SERINC5 ZDHHC13 GRIK4 GNG2 BCL2L1 LRSAM1 SPG21 EXOSC9 NRBP1 LAMB1 LYST APLF AHNAK GPT2 BROX LPCAT2 ANKRD11 CTSB OMA1 PGM5
FILIP1 DNAH14 MTHFD1L ITPK1 SNX27 CREBBP OCEL1 RPS9 EEA1 STAMBPL1 HNF4A PSD4 MLH1 DYNC1H1 EXT1 KIAA1958 RAPGEF2 LCOR MIMS1 SUPT4H1 EFHD1 CD99L2 ASXL1 ZNF324 DNAH1
NPEPL1 TNPO1 MACF1 GAS7 GPAA1 MAPRE1 LAPTM5 OAZ2 UBE2D2 FHIT SYNPO2 AKAP1 MKLN1 LIMS1 PRH1 FNBP1 DNAJA2 TNFRSF10D CTAGE6 MFSD12 CIB1 DNAJC5 SMTN TMED10 MPDZ
HDGF ENO1 PTK2 CEMIP TMPRSS4 SDCCAG8 TNFRSF10C ATOSA COLGALT1 EDEM3 SMC4 KATNIP PPP2R2D PPP1R12C TRIM27 TFCP2 NIN JAK1 PIP5K1C COL6A1 PTMA DAAM1 TIMP2 FOSB HFM1
RAB18 MT-ND2 ADAR PALD1 PROX1 MPHOSPH9 CDK5RAP2 CTAGE1 KIAA1217 PLXNA4 LAD1 SLC25A5 TNRC6B PPARD SYNM LHFPL6 SHANK2 PARD3 EGR1 EFNB1 NOMO2 RAPGEFL1 PRB2 CTAGE4 MICAL1
MIDEAS CCND2 ZNF318 BMERB1 ACTN4 DOCK5 HOMEZ TRIM47 TPP2 CFTR ZDHHC14 ARMC2 SLC35D2 PRKAR1B CD82 GNG4 SARNP CUL3 P2RY14 BAZ1B REL NAT10 PAK2 EIF2AK2 TMPRSS2
ZNF407 AKAP8 CWF19L2 THRAP3 CNOT3 CACNA1C USP6NL IQGAP3 ZNF277 SNRNP70 SLC12A7 CHAF1A BEND7 MROH1 SNRPD3 MANBA ARHGAP8 PARP14 CTNND1 ZFR UBE2V2 PRB3 RNF213 CHD6 TPM1
ETNK1 MAPK6 MPP1 SCNN1A YES1 INPP5A SAFB SVIL MAU2 GOLGA3 DDX41 HDLBP ANKRD13D NPM1 PLCG1 MTMR3 GMEB1 RBM33 EMC2 APLP2 CEP152 CHMP4BP1 WHAMM PABPN1 LCP2
LDHB HECTD4 KIF13A AGRN SH3D19 DENND2D MAML2 R3HDM4 UBE2K TNK2 HMGA1 SH2B2 IP6K1 RCC1L TM9SF4 HCFC1 GTPBP2 BRWD1 KHDRBS3 APP PYGB PDE10A SZT2 HECW2 CBFB
BCL11B NF1 STIMATE TBC1D22A PIK3CB LIPH PRKDC HYOU1 METAP2 EFTUD2 PLEKHG5 ANKHD1-EIF4EBP3 TRAK1 DLG5 EML4 KDM3A PHTF2 MIA2 FAM20C MASTL TMEM164 NFKBIZ HUWE1 ZC3H3 CALD1
MSH3 MAP4K4 HMGB2 MT-ND5 RPS24 MOB1B MAP3K4 MED12L CTNNBL1 CEP162 RRP1B RAPGEF1 CRBN MICAL3 FBXW4 MYO10 FOXP1 FOXK2 SEPTIN9 CIT SYNE2 MMACHC PBX4 VPS54 PTP4A1
ZFAND6 SPPL2A RPS16 HSPA4 PLOD3 UBE2E1 SRPX2 PI4KB PTMS IMMP2L NSD2 CADPS PARD3B VARS1 CIITA CTAGE8 RAD23B STK24 OSBPL2 NOS1AP RPL3 NSRP1 PRRC2C EIF3I KLF16
BLNK UBTF ADAM32 FBN1 SLC16A5 TIPARP KCNH2 PTPN11 ADD3 YAP1 ZNF324B KIRREL1 FAM120A NCOR2 MPND PRKG1 PHACTR2 NES MAP3K1 GRK5 DHRS4L1 FAM156A SETX EYA3 CCDC102A
PABPC3 OGA SLC8A1 SH3PXD2B RAP1GDS1 LRP8 PKM PAFAH1B1 SLC39A7 ITSN2 NUP160 PRPF6 RNF19B MAPK8IP3 CDX1 EIF3B MSTO1 RPS7 MACROH2A1 ADAM9 DCAF1 MELTF POLR1A EP400 CLSTN3
ZNF532 IGFBP4 RWDD2B ZMIZ2 SLC25A10 PPIG NUP98 RACK1 JMJD1C FUBP1 PER2 SF3B4 FMNL3 DENND2A MYH9 GCN1 XRN1 TSPAN7 CSF1R OTUD6B WDR83 STAT6 DMXL2 SEMA3C TPM4
DDRGK1 TRAPPC9 STAU1 UPF3A RERE MOB2 SKI AHRR TMCO4 MLF2 CSTF1 DHRS4L2 DMTN PRRC2B SRRM2 GNAS ZNF652 LRCH1 GOLGA2 ABR SAMD12 GRK2 DNA2 ETS1 CDKN1A
LDLR POC1B XRRA1 SS18L1 ZEB1 CHD7 SRSF5 CLIP1 PRPF40A METTL8 SAP30BP TMEM248 TTK DPYSL3 LRP1 HLCS RASSF2 GAB1 FOXN2 DOCK9 PPP3CA SLCO4A1 USP7 TACC2 PIK3C2B
GATC IWS1 FGGY MATR3 CBX5 ACIN1 USP24 LGALS3BP SIN3B PRR5L ELK3 KIFC2 SPATA13 MACC1 NACC2 SLC7A11 ZNF12 MEGF6 ARAP2 SRPRB MND1 ADAP1 CDHR1 SRC INPP4B
SSR2 RRBP1 MORC2 BAIAP2L2 GON4L SPARCL1 GOLIM4 HSPD1 MAML1 NRDC GSE1 TRIM28 HTT CENPC SLC7A6OS HERC2 SMC5 GTPBP10 SHROOM3 PDE4A SORT1 FBXL20 ATP6V1H NLRC3 VMP1
UBAP2L DYRK1A EHF LRRC32 RCC1 LRP11 ARHGAP24 PIGR CEP128 NOMO3 GPCPD1 WDPCP

Study: PMC7735421
